symptom
Homo sapiens, Harmonizome dataset GeneRIF Biological Term Annotations

Set type: biological term
Association: gene-biological term associations from literature-supported statements describing functions of genes
Measurement: association by literature curation

Genes (87):
- TGFB1 (transforming growth factor beta 1)
- BDNF (brain derived neurotrophic factor)
- NQO1 (NAD(P)H quinone dehydrogenase 1)
- KLK3 (kallikrein related peptidase 3)
- GABRA4 (gamma-aminobutyric acid type A receptor subunit alpha4)
- PANK2 (pantothenate kinase 2)
- SLC2A1 (solute carrier family 2 member 1)
- CES1 (carboxylesterase 1)
- SLAMF1 (signaling lymphocytic activation molecule family member 1)
- GRN (granulin precursor)
- ADRA2A (adrenoceptor alpha 2A)
- HMOX1 (heme oxygenase 1)
- KIF5A (kinesin family member 5A)
- SGCE (sarcoglycan epsilon)
- OPTN (optineurin)
- ABCA1 (ATP binding cassette subfamily A member 1)
- MIR34A (microRNA 34a)
- SERPINE1 (serpin family E member 1)
- MAOA (monoamine oxidase A)
- PRKRA (protein activator of interferon induced protein kinase EIF2AK2)
- CKM (creatine kinase, M-type)
- IL17A (interleukin 17A)
- CHRM1 (cholinergic receptor muscarinic 1)
- MAPT (microtubule associated protein tau)
- DISC1 (DISC1 scaffold protein)
- MPO (myeloperoxidase)
- VEGFA (vascular endothelial growth factor A)
- GAL (galanin and GMAP prepropeptide)
- NCAM1 (neural cell adhesion molecule 1)
- MTHFR (methylenetetrahydrofolate reductase)
- APOE (apolipoprotein E)
- NRG1 (neuregulin 1)
- DRD1 (dopamine receptor D1)
- GABRB2 (gamma-aminobutyric acid type A receptor subunit beta2)
- PAX6 (paired box 6)
- TNNT2 (troponin T2, cardiac type)
- STK39 (serine/threonine kinase 39)
- DRD4 (dopamine receptor D4)
- P2RX7 (purinergic receptor P2X 7)
- DAOA (D-amino acid oxidase activator)
- HFE (homeostatic iron regulator)
- GDF15 (growth differentiation factor 15)
- ACE (angiotensin I converting enzyme)
- MS4A2 (membrane spanning 4-domains A2)
- CRP (C-reactive protein)
- KCNN3 (potassium calcium-activated channel subfamily N member 3)
- HTR3A (5-hydroxytryptamine receptor 3A)
- IL9 (interleukin 9)
- UGT1A1 (UDP glucuronosyltransferase family 1 member A1)
- HCN4 (hyperpolarization activated cyclic nucleotide gated potassium channel 4)
- DRD3 (dopamine receptor D3)
- DNAH1 (dynein axonemal heavy chain 1)
- IL6 (interleukin 6)
- IL4R (interleukin 4 receptor)
- GNB3 (G protein subunit beta 3)
- CKB (creatine kinase B)
- IL10 (interleukin 10)
- FAAH (fatty acid amide hydrolase)
- GRM3 (glutamate metabotropic receptor 3)
- RETN (resistin)
- SLC6A3 (solute carrier family 6 member 3)
- HTR1A (5-hydroxytryptamine receptor 1A)
- POLG (DNA polymerase gamma, catalytic subunit)
- SOD1 (superoxide dismutase 1)
- AVP (arginine vasopressin)
- FLNA (filamin A)
- APOH (apolipoprotein H)
- SLC6A4 (solute carrier family 6 member 4)
- GALC (galactosylceramidase)
- ADRB2 (adrenoceptor beta 2)
- CHRNA4 (cholinergic receptor nicotinic alpha 4 subunit)
- SDHAF1 (succinate dehydrogenase complex assembly factor 1)
- MT-TK (mitochondrially encoded tRNA lysine)
- FGFR1 (fibroblast growth factor receptor 1)
- DRD2 (dopamine receptor D2)
- TOR1A (torsin family 1 member A)
- HLA-DQB1 (major histocompatibility complex, class II, DQ beta 1)
- TNF (tumor necrosis factor)
- DMD (dystrophin)
- HTR2A (5-hydroxytryptamine receptor 2A)
- C1QTNF7 (C1q and TNF related 7)
- TNNI3 (troponin I3, cardiac type)
- COMT (catechol-O-methyltransferase)
- DTNBP1 (dystrobrevin binding protein 1)
- INPP5D (inositol polyphosphate-5-phosphatase D)
- OPRM1 (opioid receptor mu 1)
- JAK2 (Janus kinase 2)
